Organism: Homo sapiens
Source: Enrichr library Rare Diseases AutoRIF ARCHS4 Predictions
Set type: genes associated with a disease
Resource: https://amp.pharm.mssm.edu/geneshot/

Genes (200):
SERPINA7, SLC2A2, PGLYRP2, RBP4, G6PC1, SAA4, SERPINA1, CPN1, EHHADH, ABCG5, NR1I2, F9, F13B, F11, APOA2, CP, AOX1, ACOT12, FCN2, FGG, PON1, GBP7, ALDH4A1, EPHX1, ITIH1,
ACAA1, APCS, CFB, C5, CYP4A22, SERPINA11, SERPINA4, ACSM5, TFR2, ITIH3, SLC27A2, CYP2C9, SLC22A1, FGB, HMGCS2, HPX, UGT2B4, F5, ADH1A, APOC2, H6PD, POR, TMT1A, SLCO1B1, ABCC6,
ITIH2, FGA, AMBP, F12, SEC16B, HSD17B6, F2, ENTPD5, FTCD, C9, A1CF, SLC22A7, A1BG, SLC25A47, AFM, HP, SERPINF2, DMGDH, AGXT2, ASGR1, AGT, PLG, ALB, CYP2E1, HAO2,
MAT1A, SMLR1, CYP2B6, APOF, CFH, ABCB4, C8B, GLYCTK, RP4-608O15.3, ORM1, HGD, CFHR4, APOC4-APOC2, MST1P2, HNF4A, PROS1, RBP5, LRG1, UGT1A4, GYS2, UGT1A1, APOC3, CES1, HPD, CFHR2,
TF, APOA5, GJB1, CPN2, ITIH4, UGT2B10, C4A, ANGPTL3, CFHR3, CYP2C8, SLC13A5, ACSM2B, HAO1, PRODH2, RP5-966M1.6, PLGLB2, PIPOX, UGT1A3, FMO5, HYAL1, HGFAC, ASGR2, DPYS, SLC38A3, SLC28A1,
ANG, CFHR1, ACSM2A, TMPRSS6, ADH6, GLYAT, TAT, ADH1C, UROC1, BAAT, PROC, CYP8B1, BHMT, CYP2C18, CYP2A6, OTC, SULT2A1, C2, PAH, AKR1C4, C3, SERPINA10, C8A, C1RL, HRG,
KNG1, GLYATL1, RGN, GCKR, AMDHD1, INHBC, C4B, APOC1, MTND4P20, ARG1, VTN, TDO2, CYP4F2, HPN, MASP2, UGT2B15, SERPINC1, LPA, HABP2, SERPIND1, C4BPA, HPR, CFI, SERPINA5, C6,
MST1, PCSK6, AGXT, C4B_2, FGL1, ABCB11, C3P1, ADH4, BHMT2, CFHR5, CYP2D6, ABCG8, ORM2, FMO3, UGT2B7, CPB2, APOH, F7, CYP4F3, ACOX2, MBL2, NR1H4, CYP4A11, MLXIPL, GNMT

Gene set: Hypofibrinogenemia familial
